GO term: Elg1 RFC-like complex
Species: Canis lupus familiaris
Database: Gene Ontology annotations
Description: A pentameric replication factor C (RLC) complex, which unloads the DNA polymerase processivity factor proliferating cell nuclear antigen (PCNA) from chromatin and has roles in telomere length regulation and other aspects of genome stability. In Saccharomyces the subunits are known as Elg1p, Rfc2p, Rfc3p, Rfc4p, and Rfc5p.
Identifier: GO:0031391
Synonyms: Elg1-RFC; Elg1-RLC; RFC (Elg1)
Parent terms: is a catalytic complex; part of chromosome
Aspect: cellular component
Evidence codes: IEA electronic annotation

Genes annotated directly (3):
- RFC4 (replication factor C subunit 4): part of, IEA
- RFC1 (replication factor C subunit 1): part of, IEA
- ATAD5 (ATPase family AAA domain containing 5): part of, IEA
